peptidoglycan glycosyltransferase activity
Sus scrofa, Gene Ontology annotations

Catalysis of the reaction: [GlcNAc-(1->4)-Mur2Ac(oyl-L-Ala-gamma-D-Glu-L-Lys-D-Ala-D-Ala)](n)-di-trans,octa-cis-undecaprenyl diphosphate + beta-D-GlcNAc-(1->4)-Mur2Ac(oyl-L-Ala-gamma-D-Glu-L-Lys-D-Ala-D-Ala)-di-trans,octa-cis-undecaprenyl diphosphate = [GlcNAc-(1->4)-Mur2Ac(oyl-L-Ala-gamma-D-Glu-L-Lys-D-Ala-D-Ala)](n+1)-di-trans-octa-cis-undecaprenyl diphosphate + di-trans,octa-cis-undecaprenyl diphosphate + H+.

Identifier: GO:0008955
Parent terms: is a hexosyltransferase activity
Aspect: molecular function
Evidence codes: IEA electronic annotation

Genes annotated directly (1):
- CSGALNACT1 (chondroitin sulfate N-acetylgalactosaminyltransferase 1): enables, IEA
